Compound: Pelabresib anhydrous
Species: Homo sapiens
Database: Probes & Drugs

Targets (4):
- BRD2 (bromodomain containing 2): inhibitor; drug target
- BRD3 (bromodomain containing 3): inhibitor; drug target
- BRD4 (bromodomain containing 4): inhibitor, modulator; biochemical pActivity 7.41; cellular pActivity 7.08
- BRDT (bromodomain testis associated): inhibitor; drug target
